ZBTB41 (zinc finger and BTB domain containing 41)
Homo sapiens, ChEA3 tissue library, colon

Content: genes co-expressed with the factor in samples of this tissue

Co-expressed genes (300):
UHMK1 RAB3GAP2 PPP4R2 RANBP2 EXOC5 RBM27 TOMM70 UBA6 ZNF12 SBNO1 PDS5A TPR NBAS DIS3 RO60 SMARCAD1 MED13 ZNF770 UBR1 UBE3A TNPO1 FAM20B RLIM NUP133 TTC3
MIB1 ZZZ3 RYK CAND1 CLPX TRIP11 ATAD1 SELENOI ANKIB1 TRIM33 SPAST AHCTF1 FNIP1 ZMYM1 STAG1 HECTD1 CEP350 EIF4B ZBED6 ARPP19 LRRC58 DCTN4 RFC1 AGGF1 CPD
MOB1B KIAA1143 MLH3 ESYT2 CEP192 MAN1A2 WAPL DNM1L FANCM TASOR AASDH KIF21A ARHGEF12 PDZD8 CDC40 PLEKHA8 MKLN1 SMAD5 AQR OPA1 BCLAF1 PIK3C2A EXOC8 RBAK GAPVD1
POLR2B CSNK1A1 NEK4 TGS1 ARHGAP5 ZNF24 NFXL1 PPP6R3 SOCS7 ERCC6L2 NCKAP1 RB1CC1 LRPPRC WDR36 FBXO28 ZNF443 ZNF623 VPS41 LMBR1 KNL1 RC3H2 TCF20 CEP97 CFAP97 OSBPL8
MIS18BP1 TPP2 PAFAH1B2 CCSAP TMED8 ZNF644 ATP13A3 MORC3 ACAP2 LRP6 CPSF2 YME1L1 ZNF184 UFL1 PDIK1L NSD1 GAS2L3 BDP1 ZNF106 MATR3 MSH3 ZC3H11A DNA2 MFN1 SUCO
TOPORS VIRMA GPR180 TBL1XR1 MGA G3BP2 APPL1 TOP2B GTF3C3 RAD50 TRIP12 CARNMT1 ZFP62 ADAM10 TMEM245 WASHC4 POLR2M FKTN INTS2 ZYG11B HBS1L RIF1 TCAF1 STT3B BRAF
ICE1 KLHL8 DYNC1H1 EPRS1 KDM5A ASCC3 UBE3C PTPN11 MIOS KIF5B PCM1 NAA15 CLTC TYW1 SMU1 SDE2 KLHDC10 ANAPC1 SETX VWA8 GATC USP1 TRIM23 NUCKS1 SNX25
NUP205 NOC3L KPNA4 MTPAP PAPOLA CENPF TMEM64 ZNF670 KIF14 PLLP ZNG1B SMAD4 NEDD1 THAP12 ZNF252P RRN3 MAN2A1 TASOR2 TRIM24 NMD3 TFAM KIF20B RLF TOPBP1 DESI2
BBX ZNF616 ZFYVE9 ZBTB44 ZNF146 POLH AL109923.1 APPBP2 COPB1 LTN1 ASPM CPNE3 HLCS MAP3K7 ZMYM4 MAP3K4 SLC38A1 ATMIN PPIL4 CAPRIN1 FYTTD1 CHD1 MATCAP2 DNAJB14 TNKS
SPTLC2 FZD3 CEP120 IARS1 HACD3 ZFX DICER1 RNF6 USP24 ZNF148 CLASP2 TXNRD3 ZNF286A LNPK STYX YY1 TRIM37 POGK RBBP5 MTREX REST RASA1 IARS2 TMX2P1 VMA21
LSM11 CDK13 MARCHF7 KLHL23 CEBPZ FAM199X LIN54 ABCE1 DCLRE1A ZSCAN29 TMEM33 SMC3 PUM1 NEMF TNPO3 SAR1A VPS54 STX6 KTN1 ZNF680 SIKE1 SLK CHD8 RSF1 BAZ1B
KIF11 INO80 RP11-598P20.3 CENPE NIPA1 WDHD1 BPNT2 ECT2 CCP110 RBM12 XPO1 ZNF236 CDYL HS2ST1 RAPGEF6 COG5 SNRNP48 UTP20 MAP4K3 SCYL2 DHX9 TEX10 PIK3CA CKAP5 TFRC
